Organism: Homo sapiens
Source: miEAA, NPInter mature

microRNAs (41):
hsa-miR-105-3p, hsa-miR-1207-3p, hsa-miR-1225-3p, hsa-miR-130a-3p, hsa-miR-1323, hsa-miR-141-3p, hsa-miR-15a-3p, hsa-miR-16-2-3p, hsa-miR-1909-3p, hsa-miR-1915-3p, hsa-miR-194-5p, hsa-miR-195-3p, hsa-miR-200a-3p, hsa-miR-22-3p, hsa-miR-23a-3p, hsa-miR-23b-3p, hsa-miR-302d-3p, hsa-miR-3144-3p, hsa-miR-3151-5p, hsa-miR-338-3p, hsa-miR-369-3p, hsa-miR-382-3p, hsa-miR-4270, hsa-miR-4323, hsa-miR-493-3p,
hsa-miR-505-3p, hsa-miR-548o-3p, hsa-miR-548p, hsa-miR-551b-3p, hsa-miR-558, hsa-miR-570-3p, hsa-miR-577, hsa-miR-601, hsa-miR-633, hsa-miR-661, hsa-miR-7-1-3p, hsa-miR-7-2-3p, hsa-miR-769-3p, hsa-miR-802, hsa-miR-92a-2-5p, hsa-miR-98-5p

microRNA set: POLR3A
